Gene set: PRRX2
Organism: Homo sapiens
Source: Harmonizome dataset JASPAR Predicted Transcription Factor Targets
Set type: transcription factor
Association: target gene-transcription factor associations predicted using known transcription factor binding site motifs
Measurement: association by computational motif search
paired related homeobox 2. The DNA-associated protein encoded by this gene is a member of the paired family of homeobox proteins. Expression is localized to proliferating fetal fibroblasts and the developing dermal layer, with downregulated expression in adult skin. Increases in expression of this gene during fetal but not adult wound healing suggest a possible role in mechanisms that control mammalian dermal regeneration and prevent formation of scar response to wounding. The expression patterns provide evidence consistent with a role in fetal skin development and a possible role in cellular proliferation. [provided by RefSeq, Jul 2008] (NCBI Entrez Gene Database, 51450)
Link: http://www.ncbi.nlm.nih.gov/gene/51450

Genes (1667):
AASDHPPT, AASS, ABCA12, ABCB10, ABCB4, ABCC9, ABCF2, ABCG4, ABHD17B, ABHD18, ABL2, ABTB2, ABTB3, ACADSB, ACOT12, ACOT7, ACOT9, ACOX1, ACP5, ACSL4, ACTL6A, ACVR1B, ADAM10, ADAM12, ADAMTS19,
ADGRD1, ADGRL4, ADIG, ADRA2A, ADRM1, AGO4, AHCY, AIMP1, AK1, AKAP6, AKIP1, AKR1A1, AKT2, ALDH1A1, ALDH2, ALDH8A1, ALMS1, ALPK1, ALYREF, AMELX, AMPH, AMY2B, ANKAR, ANKRD29, ANKRD33,
ANKRD34B, ANKRD42, ANKRD52, ANKS1B, ANKS4B, ANO3, ANP32A, ANXA2, AOX1, AP1S2, AP3M1, AP3S2, APBB2, APCDD1, APOC1, APOOL, AQP12A, ARAP2, ARFRP1, ARHGAP24, ARHGEF26, ARHGEF7, ARID5B, ARIH1, ARL16,
ARL5A, ARL5B, ARMC8, ARNT, ARPP21, ASAH2, ASB2, ASB3, ASB4, ASB5, ASB6, ASF1A, ASIC4, ASPH, ASPM, ASPN, ASPNAT, ATE1, ATG12, ATM, ATOSB, ATP11B, ATP1A4, ATP5F1C, ATP5MJ,
ATP6V0A2, ATP6V1D, ATRNL1, ATXN7L3B, AURKA, AWAT2, AXDND1, B3GALT1, B3GALT2, B3GALT4, BACH2, BAG5, BAG6, BBS9, BCHE, BCL2L10, BCO1, BET1, BGLAP, BGN, BLOC1S3, BNIP2, BNIPL, BPGM, BPI,
BPIFA3, BPNT1, BRCA2, BRD7, BRPF3, BRS3, BRWD3, BTG1, BTN1A1, BTNL9, C10orf90, C11orf91, C12orf71, C17orf67, C19orf25, C1orf105, C1orf50, C1orf54, C1QL2, C1R, C1RL, C2CD5, C2orf42, C3orf38, C3orf80,
C4A, C4orf17, C4orf33, C4orf51, C8orf48, C9orf72, C9orf85, CA2, CA3, CABLES1, CACNA2D2, CACNG1, CACNG6, CADM3, CADPS, CALCR, CALHM4, CALU, CALY, CAMKMT, CANX, CAPN7, CAPNS2, CAPZA2, CARD11,
CARNMT1, CARS1, CASP2, CBLN2, CBR4, CCDC127, CCDC148, CCDC15, CCDC160, CCDC181, CCDC32, CCDC50, CCDC71L, CCDC85C, CCDC92, CCER1, CCHCR1, CCKAR, CCL11, CCL21, CCL28, CCN2, CCNA1, CCNA2, CCNE2,
CCNT1, CCNY, CCR3, CCT2, CCT8, CD109, CD160, CD300A, CD300LD, CD59, CD6, CD68, CDADC1, CDC37, CDC37L1, CDC42BPG, CDCP2, CDH20, CDH6, CDHR4, CDHR5, CDK10, CDK8, CDSN, CEACAM18,
CEBPB, CEL, CELF6, CENPM, CENPS, CEP250, CEP290, CEP57, CERT1, CETN2, CETN3, CFAP300, CFAP58, CFAP69, CFH, CHD4, CHL1, CHP1, CHRM2, CHRNA10, CHRNA3, CHRNB1, CHST3, CHSY3, CIAPIN1,
CILK1, CIMAP1C, CIMAP2, CINP, CLCA4, CLCC1, CLCN4, CLDN1, CLDN10, CLDN12, CLDN17, CLEC16A, CLEC1A, CLEC4E, CLEC4M, CLEC6A, CLXN, CMA1, CMC2, CNIH3, CNKSR2, CNOT1, CNOT9, CNR2, CNST,
CNTF, COL11A1, COL14A1, COL6A6, COMMD10, COMMD9, COP1, COPRS, COQ5, COQ8B, CORIN, CPA5, CPA6, CPM, CPT1A, CPXCR1, CR1L, CR2, CRABP1, CRK, CRTAP, CRYBA1, CRYGC, CS, CSN1S2BP,
CSN3, CSRNP1, CST3, CTDSPL2, CTNNA2, CTNNB1, CTPS2, CTXN2, CUBN, CUL5, CUX1, CWC27, CWF19L1, CXCL10, CXCL11, CXCR4, CXCR5, CYB5R4, CYBB, CYBC1, CYCS, CYLC2, CYP2C8, CYP2C9, CYP3A5,
CYTH3, DAAM1, DAB2, DACH1, DAP3, DCAF17, DCDC2C, DCLK1, DCSTAMP, DCUN1D4, DCX, DDHD1, DDI1, DDX18, DDX39A, DDX50, DEF6, DEFA3, DEK, DENND1A, DENND4A, DENND5A, DEPDC7, DESI2, DGUOK,
DHDH, DHRS9, DHX40, DHX57, DLGAP1, DLGAP3, DLGAP4, DLK1, DLL1, DMXL1, DNAAF10, DNAAF6, DNAAF9, DNM3, DNMBP, DNPEP, DOK6, DOLPP1, DOP1B, DPF3, DPM1, DSTN, DTD2, DTHD1, DTNB,
DUOXA2, DUSP15, DYNC1I1, DYNC2H1, DYRK1A, EAF2, ECH1, EDARADD, EDEM2, EDN3, EDNRB, EEF1B2, EFCAB11, EFCAB5, EFCAB7, EFNA3, EFNB1, EFR3A, EGLN1, EI24, EIF2B4, EIF3B, EIF5A, ELAPOR2, ELAVL1,
ELAVL2, ELAVL3, ELAVL4, ELL3, ELOVL3, ELOVL5, ELP1, ENAM, ENKUR, ENTPD5, ENTREP2, ENY2, EPHA3, EPHB6, EPOP, EPS8, EPYC, ERCC3, ERLIN2, ERMAP, ERP44, ERV3-1, ESRP1, ETNPPL, EVI2B,
EXOSC4, FAAH, FABP2, FADD, FADS1, FAIM2, FAM117B, FAM170A, FAM209B, FAM234B, FAM241A, FAM3A, FANCA, FANCB, FANCD2, FANCG, FAP, FAXC, FBRSL1, FBXO15, FBXO30, FBXO32, FBXO39, FBXO5, FCER1G,
FCER2, FCGR2A, FCRL6, FER, FETUB, FFAR2, FGD4, FGF10, FGF12, FGFBP3, FGFRL1, FILIP1L, FKBP9, FKBPL, FLG2, FLNB, FLNC, FLRT3, FMNL1, FMR1, FNDC11, FOXD1, FOXJ3, FOXP1, FOXP4,
FOXR2, FPGT, FRMD6, FRRS1, FRZB, FSD2, FUT8, FYCO1, G0S2, G3BP2, GABARAPL1, GABRA5, GABRB1, GABRG1, GABRQ, GAD1, GADL1, GALNT10, GALNT13, GALNT14, GALNT4, GARIN3, GARIN4, GART, GAS2,
GAST, GBX1, GCSH, GDA, GDI1, GFPT1, GFRA4, GHITM, GHR, GJD2, GJD4, GJE1, GLB1L3, GLG1, GLMP, GLRA1, GLRB, GM2A, GMPR2, GNAS, GNAT3, GOLGA1, GOLGA2, GOLGA7, GOLM2,
GOLPH3L, GP5, GPATCH2, GPD1L, GPHN, GPM6A, GPM6B, GPR158, GPR160, GPR17, GPR174, GPR180, GPR22, GPR25, GPR39, GPRC6A, GPT2, GPX5, GRB10, GRHL1, GRIA1, GRIA4, GRID2IP, GRPR, GSTA5,
GSTM2, GSTO2, GSTT2, GTF3C3, GTPBP1, GUCA1A, GUCA1B, GUCY1A1, GUCY1A2, GUK1, H1-5, H2AC20, H2AJ, H2BC1, H2BC21, H2BW2, H3C11, H3C7, H3C8, H4C8, HAAO, HAT1, HBEGF, HBZ, HDAC9,
HELQ, HERPUD2, HES2, HEXD, HEY2, HEYL, HGD, HGF, HIC2, HIPK2, HJV, HLA-A, HLA-DMB, HMBS, HMG20B, HMGN1, HNF1A, HNF4A, HNRNPA1, HNRNPF, HNRNPH2, HOMEZ, HOOK1, HOXA6, HOXA7,
HOXC10, HOXC12, HPCA, HPCAL4, HPS3, HSD17B3, HSF1, HSP90AA1, HSPA12B, HSPA4L, HSPA9, HSPB6, HTR5BP, HTT, HYKK, ICA1, ICAM1, ID4, IDH1, IFI44L, IFNE, IFRD1, IFT25, IFT56, IFT70B,
IFT80, IGDCC3, IGDCC4, IGF2BP3, IGFBP2, IK, IKBKG, IL10, IL11RA, IL13RA2, IL1RN, IL36A, IL36B, IL36G, IL6R, IL9, ILKAP, IMPG1, ING2, INHBB, INPP5K, INPPL1, INTS2, INTS7, IP6K2,
IPMK, IQCF3, IQSEC1, IQUB, IRF1, IRF2, IRF2BPL, IRF5, ITFG1, ITGA8, ITGA9, ITIH3, IZUMO3, JADE1, JADE2, JADE3, JAZF1, JMJD7, JPX, KAT5, KBTBD7, KCNAB2, KCNF1, KCNIP4, KCNJ11,
KCNJ9, KCNK10, KCNN2, KCNN3, KCNQ5, KCNS1, KCTD15, KDM2B, KDM3A, KDM5A, KDM6A, KHDC1L, KHDRBS2, KIDINS220, KIF14, KIF15, KIF1C, KIF20B, KIFC1, KIRREL3, KL, KLF14, KLHL1, KLHL2, KLHL25,
KLHL35, KLHL4, KLK12, KLRK1, KPNA3, KRAS, KRT10, KRT9, KRTAP10-7, KRTAP13-2, KRTAP16-1, KRTAP4-2, KRTAP4-9, KRTAP6-1, KSR2, LAMP1, LAMP3, LAMTOR2, LAMTOR4, LARP6, LCE3C, LCT, LDHAL6B, LDLRAD4, LEFTY1,
LETM1, LHPP, LIF, LIM2, LIMK2, LIN28B, LIN7A, LINGO2, LIPN, LMBR1L, LMO2, LMO4, LMOD2, LOC101928991, LOX, LPAR1, LPAR4, LRIG1, LRRC15, LRRC38, LRRC43, LRRC49, LRRC8D, LRRTM1, LRTOMT,
LSM2, LTBP2, LTBR, LTF, LTN1, LUZP4, LY6E, LYPD1, LYPLAL1, LYRM4, LYZ, LYZL1, MAB21L3, MACROD2, MAGEB4, MAGEB5, MAGED2, MAGEE2, MAGI2, MAGOH, MAIP1, MAK, MALAT1, MAN2A1, MAP2K6,
MAP2K7, MAP3K2, MAP3K21, MAP6, MAPK14, MAPRE1, MAPRE2, MARK4, MAST2, MAZ, MBD2, MCC, MCL1, MCM8, MCTP2, MCTS1, MCTS2, MDH1, MDN1, MECP2, MED13, MED29, MED31, MEF2C, MEGF9,
MEIG1, METTL23, METTL27, METTL8, MFSD1, MGAT2, MGAT4C, MGMT, MICAL2, MICAL3, MICALL1, MICU3, MID1, MID2, MIER1, MIGA1, MIR107, MIR127, MIR1306, MIR135B, MIR146B, MIR186, MIR200B, MIR200C, MIR218-1,
MIR219A1, MIR29C, MIR301A, MIR331, MIR340, MIR374C, MIR380, MIR429, MIR491, MIR501, MIR511, MIR574, MIR599, MIR670, MIR7-1, MIR758, MIR767, MIR875, MIR9-3, MIRLET7D, MIRLET7G, MIRLET7I, MITF, MIX23, MLANA,
MLH1, MMP11, MMP12, MMP8, MN1, MOCOS, MOCS3, MOGAT1, MORC2, MORF4L2, MPND, MREG, MRGPRD, MRGPRX1, MRGPRX2, MRM3, MRPL10, MRPL16, MRPL20, MRPL32, MRPL42, MRPL9, MRPS10, MRPS27, MRPS31,
MRPS6, MRTFA, MS4A5, MSANTD4, MSI2, MSL3, MSR1, MSX1, MTARC1, MTARC2, MTDH, MTFR1, MTHFSD, MTM1, MTNAP1, MTRFR, MUC6, MUM1, MYBL1, MYH1, MYH11, MYH13, MYH14, MYL6, MYO3B,
MYO6, MYO7B, MYOM2, MYPOP, NAALAD2, NAB1, NAGK, NAGLU, NANOG, NANOS1, NAP1L3, NAP1L5, NAPSA, NAT10, NATD1, NBEAL2, NBR1, NCAM2, NDN, NDST3, NDUFB4, NECTIN3, NEDD8, NEGR1, NEK5,
NFKBIZ, NGFR, NHLH2, NHLRC2, NICN1, NKAIN2, NKAIN3, NKD2, NKX2-5, NLRC4, NLRP12, NLRP2, NLRP6, NMNAT1, NOL4, NOP10, NOXRED1, NPDC1, NPM1, NPTX2, NPY4R, NR0B1, NR1I3, NR2F1, NRCAM,
NRSN1, NSDHL, NT5DC1, NTPCR, NUAK1, NUCB1, NUP93, NUP98, NVL, NXF3, NXPH2, NXT1, OCIAD2, ODF2L, OGN, OIT3, OLIG1, OOSP1, OPN1MW, OPRL1, OPTC, OR10A2, OR10A3, OR10G3, OR10J1,
OR10J3, OR10J5, OR11L1, OR1B1, OR1D2, OR2A14, OR2AG1, OR2AK2, OR2AP1, OR2D2, OR2K2, OR2M3, OR2T1, OR2T6, OR2W1, OR2Y1, OR4C11, OR4C13, OR4C15, OR4C45, OR4C46, OR4F6, OR4K15, OR51B4, OR51T1,
OR52N4, OR56A3, OR5AC2, OR5AU1, OR5C1, OR5D14, OR5K3, OR5K4, OR5L2, OR5M1, OR5M10, OR5T3, OR6B1, OR6C2, OR6C70, OR6K6, OR6X1, OR8G2P, OR9Q2, ORC2, ORC3, ORC4, OSGIN2, OSTN, OTUD6A,
P2RY10, PAFAH2, PAM16, PANK2, PANX2, PAPPA, PAPSS2, PAQR5, PARM1, PARP11, PARP12, PATE1, PATE2, PATE3, PATJ, PAX8, PBK, PBX1, PCDHA1, PCDHA11, PCDHA2, PCDHA6, PCDHA7, PCDHAC2, PCDHB10,
PCDHB4, PCDHGA1, PCDHGA6, PCDHGA8, PCF11, PCGF3, PCNT, PCOLCE2, PCSK2, PCSK6, PCTP, PDC, PDCL2, PDE6C, PDE6D, PDGFRA, PDGFRB, PDIA3, PDIK1L, PDLIM1, PEG3-AS1, PELI1, PEX13, PEX5, PFKM,
PFN4, PGAP3, PGK2, PGP, PHKA1, PHKA2, PHLDB1, PHOSPHO2, PHYHIPL, PHYKPL, PIAS2, PIAS4, PIF1, PIGN, PIGP, PIGZ, PIK3CD, PIK3CG, PIM3, PIP4P1, PITPNB, PIWIL2, PKD2, PKLR, PKM,
PKN1, PKP4, PLA2G4C, PLAAT3, PLAG1, PLCG1, PLCZ1, PLD4, PLK2, PLOD2, PLS3, PLXNA2, PNLIPRP2, PNN, POLDIP3, POLR3C, POLR3K, POMT1, POT1, POU1F1, POU2AF3, POU4F2, PPIC, PPIL1, PPM1G,
PPM1K, PPP1R12B, PPP1R13B, PPP1R14B, PPP1R15B, PPP1R21, PPP2CA, PPP2R2B, PPP2R5C, PPP4C, PPP4R2, PRAMEF6, PRCP, PRDM10, PREX2, PRG4, PRKAG2, PRKCE, PRKD1, PRMT3, PROK2, PRORP, PROSER2, PRR23A, PRRX2,
PRSS21, PRSS35, PRSS3P1, PRSS41, PRSS44P, PRXL2A, PSAPL1, PSMA1, PSMA2, PSMC3IP, PTCHD4, PTGES3L, PTGR2, PTH, PTPN23, PTPRZ1, PTTG1IP, PUM2, PVR, PXDC1, PYHIN1, QKI, QPRT, QSOX1, RAB11A,
RAB17, RAB23, RAB28, RAB3D, RAB3IP, RAB40B, RAB5A, RABGAP1, RABGAP1L, RABGEF1, RABGGTB, RALBP1, RANBP17, RAPGEF4, RASD1, RBBP6, RBFOX1, RBKS, RBL2, RBM12B, RBM15, RBM15B, RBM39, RBM48, RBM4B,
RBM6, RBMX, RBMXL2, RBPJL, RCBTB1, RCE1, REEP2, REG1A, REG3A, REM1, RENBP, RERE, REV3L, RFX3, RFX6, RGS1, RGS3, RGS6, RGS9, RHBDF2, RIBC2, RIF1, RIMS4, RIN2, RINT1,
RIPK2, RLF, RMDN2, RMI1, RNASE9, RNASEH2B, RNF150, RNF220, RNF34, RNGTT, RNH1, RNMT, ROBO2, ROBO3, RORB, RP2, RPL21, RPL22L1, RPL31, RPL35, RPP38, RPS20, RPS4Y2, RPSA, RTCB,
RTL3, RTL6, RTP2, RUNDC3B, RUNX2, RUSC2, RXFP1, S100A13, S100A6, S100A8, SAMD3, SAMHD1, SAP30BP, SASH1, SATB1, SAXO1, SCIN, SCML2, SCN3B, SCO1, SCOC, SCRN1, SDK2, SEC14L5, SEC22B,
SEC31B, SEMA3A, SEMA6A, SENP8, SEPTIN10, SEPTIN12, SEPTIN14, SERPING1, SERPINI2, SETD3, SETD4, SF3B6, SFMBT1, SGK3, SGSM1, SGSM2, SH2D4A, SH3BGRL2, SH3KBP1, SH3YL1, SHB, SHF, SHLD1, SIK2, SIRPB1,
SIX1, SKA2, SKIDA1, SKIL, SKOR1, SLC13A1, SLC15A4, SLC16A5, SLC16A6, SLC17A3, SLC22A17, SLC22A2, SLC25A13, SLC25A21, SLC25A22, SLC25A51, SLC26A3, SLC27A5, SLC2A13, SLC2A4, SLC35H1, SLC36A4, SLC37A1, SLC39A5, SLC39A9,
SLC44A3, SLC47A1, SLC5A12, SLC5A3, SLC61A1, SLC6A15, SLC6A18, SLC7A11, SLC9A4, SLC9B1, SLFN13, SLITRK4, SMAD7, SMARCA5, SMARCE1, SMC2, SMCO3, SMIM11, SMTNL1, SNORA16A, SNORA74A, SNORD38A, SNORD49B, SNORD55, SNORD68,
SNORD71, SNORD73A, SNRPA, SNRPB, SNTA1, SNUPN, SNW1, SNX7, SNX9, SOCS2, SOHLH2, SON, SORL1, SOWAHD, SOX2, SOX21, SOX4, SOX6, SP1, SP110, SP3, SPATA13, SPATA16, SPATS2L, SPIN1,
SPINDOC, SPMAP2, SPPL2C, SPRN, SPRR1B, SPSB2, SPTBN1, SPTLC1, SPTLC3, SRA1, SRD5A2, SRI, SRPRB, SRY, SSB, SSC4D, SSX2IP, ST18, ST6GALNAC4, ST6GALNAC5, ST8SIA2, ST8SIA3, ST8SIA4, STAG1, STAM,
STAP1, STARD10, STARD3NL, STAU1, STK11, STK26, STK32A, STOML1, STOX2, STRBP, SUCLG2, SULT1C2, SUMO1, SUSD3, SUSD4, SUSD6, SUV39H2, SV2A, SVEP1, SYBU, SYNE1, SYS1, SYT13, SYT15, SYT3,
SYT6, SYTL2, SYTL4, SZT2, TACR3, TAF1C, TAF9B, TAGAP, TAGLN3, TALDO1, TANGO6, TAS2R14, TAS2R16, TAS2R7, TASOR, TBC1D14, TBC1D2B, TBC1D32, TBK1, TBX21, TBX4, TC2N, TCAM1P, TCEAL6, TCEANC,
TCEANC2, TCP1, TCTN3, TEAD4, TEK, TENM1, TENM2, TENT2, TEP1, TERF2, TF, TFAM, TFB1M, TFCP2, TFEC, TFPI, TGFBRAP1, TGS1, THBS3, THG1L, THOC1, THOC3, THRB, THUMPD3, THYN1,
TIGD4, TIMELESS, TIMM13, TIMP4, TINAG, TIPIN, TJP1, TLCD5, TLR9, TM9SF2, TMA16, TMA7, TMED10, TMEM106C, TMEM109, TMEM115, TMEM126A, TMEM132C, TMEM140, TMEM144, TMEM174, TMEM184B, TMEM192, TMEM207, TMEM213,
TMEM222, TMEM223, TMEM237, TMEM247, TMEM258, TMEM40, TMEM52B, TMEM60, TMEM62, TMEM63B, TMOD2, TMPRSS4, TMPRSS9, TNFAIP1, TNFRSF11B, TNFRSF19, TNFRSF8, TNFRSF9, TOB1, TOR1AIP1, TOX, TP53BP1, TP53INP2, TPBG, TPM2,
TPO, TRAF6, TRAF7, TRAM1, TRAM1L1, TRAT1, TRDN, TRIM15, TRIM21, TRIM44, TRIM46, TRIM68, TRO, TRPC4, TRPC4AP, TRPC6, TRPC7, TRPV5, TSIX, TSKU, TSLIG3A, TSLIG3B, TSPAN7, TSSK4, TTC21B,
TTC5, TTC8, TTK, TTLL11, TUBA8, TWF2, TXK, TXNDC12, TXNL4A, UACA, UBA1, UBE2I, UBE2L6, UBE2Z, UBQLN3, UBR3, UBTF, UCP2, UGDH, UGT2A3, UGT2B17, UGT2B7, UGT3A2, UNC5D, UOX,
UPF2, UPP1, URM1, USP22, USP39, UTP14A, UTP23, UTY, VAMP3, VAMP7, VANGL2, VAPA, VAV1, VCAM1, VCL, VCPKMT, VEGFD, VEPH1, VEZT, VMO1, VPS33B, VRK1, VSIG10, VSNL1, VSTM2L,
VSTM5, VTA1, VTI1A, VTI1B, VWDE, WAC, WAPL, WASL, WDFY4, WDHD1, WDR12, WDR3, WDR33, WDR41, WDR45, WDR47, WNK2, WSCD2, XCR1, XDH, XKR9, XPR1, XRCC4, YES1, YIPF5,
YIPF7, YJU2, YPEL5, ZAR1, ZBBX, ZC3H11D, ZCCHC12, ZDHHC7, ZFAND2B, ZFP36L1, ZFP42, ZFYVE16, ZIC1, ZIK1, ZMYM3, ZNF106, ZNF208, ZNF267, ZNF276, ZNF280D, ZNF334, ZNF35, ZNF354B, ZNF394, ZNF397,
ZNF436, ZNF454, ZNF512, ZNF551, ZNF566, ZNF629, ZNF653, ZNF669, ZNF691, ZNF729, ZPLD1, ZRSR2P1, ZSCAN29, ZSWIM4, ZWINT, ZXDA, ZYX
